ITIH1
Homo sapiens, miEAA, NPInter mature

microRNAs (69):
hsa-miR-1178-3p, hsa-miR-1185-5p, hsa-miR-1205, hsa-miR-1206, hsa-miR-1207-3p, hsa-miR-1266-5p, hsa-miR-1272, hsa-miR-1281, hsa-miR-1291, hsa-miR-1292-5p, hsa-miR-1304-5p, hsa-miR-132-3p, hsa-miR-138-2-3p, hsa-miR-149-3p, hsa-miR-15a-3p, hsa-miR-15b-3p, hsa-miR-16-1-3p, hsa-miR-181a-2-3p, hsa-miR-185-3p, hsa-miR-1909-3p, hsa-miR-1915-3p, hsa-miR-192-3p, hsa-miR-194-3p, hsa-miR-195-3p, hsa-miR-2110,
hsa-miR-214-3p, hsa-miR-30b-3p, hsa-miR-30c-1-3p, hsa-miR-3148, hsa-miR-3164, hsa-miR-3173-3p, hsa-miR-3176, hsa-miR-3192-5p, hsa-miR-331-3p, hsa-miR-34a-3p, hsa-miR-34b-3p, hsa-miR-361-3p, hsa-miR-363-3p, hsa-miR-421, hsa-miR-424-3p, hsa-miR-4252, hsa-miR-4279, hsa-miR-4299, hsa-miR-4306, hsa-miR-4312, hsa-miR-4314, hsa-miR-449a, hsa-miR-449b-3p, hsa-miR-483-3p, hsa-miR-496,
hsa-miR-497-3p, hsa-miR-505-3p, hsa-miR-514a-3p, hsa-miR-514b-3p, hsa-miR-516a-3p, hsa-miR-516b-3p, hsa-miR-548b-3p, hsa-miR-548d-3p, hsa-miR-549a-3p, hsa-miR-578, hsa-miR-582-3p, hsa-miR-608, hsa-miR-637, hsa-miR-647, hsa-miR-659-3p, hsa-miR-744-3p, hsa-miR-761, hsa-miR-766-3p, hsa-miR-922
